Organism: Homo sapiens
Source: Harmonizome dataset COMPARTMENTS Text-mining Protein Localization Evidence Scores 2025
Set type: cellular component
Association: protein-cellular component associations from automated text-mining of biomedical literature
Measurement: association by text-mining

Genes (467):
UGP2, AMY2A, AMY1B, GNPDA1, PRH1, PRH2, AMY2B, FIZ1, CCDC80, AGPS, MYB, GBE1, TNFRSF10B, AMY1C, AMY1A, PYGL, PYGB, DDHD1, SMR3B, PYGM, GUSB, PPA1, ENTPD4, LAX1, PDCL,
PEG10, DET1, RPF1, LOC102724560, EBF3, CLPP, PIF1, GGPS1, MROH1, HBS1L, ACTR3, HSPA4, ACTR3C, ADCY10, AASDHPPT, AGL, CALM3, POLR3D, NFYB, ACTR3B, TFDP3, FBF1, KDELR1, BCKDHA, PGM1,
CALML3, PNKD, CALML6, CALML4, CALML5, NHLRC1, GLIS3, HSP90AB1, MDH2, UGDH, PCDHB16, SFRP4, SP100, HSP90AA1, ZCRB1, ZNF165, FDX1, FRK, ZNF346, SERF1A, EBF4, YME1L1, PFKL, UBXN8, PYDC1,
ISCA2, IDNK, GAPDH, PKM, PCDHGA5, ISCA1, PFN4, PFN3, RBMS2, SNRK, RCC1, GYG2, NFYC, UGT3A2, ZMYM1, NKD1, UGT3A1, CD55, DPP8, MGAM, GPT, GRID1, CRY1, PFN1, PLBD2,
PIN4, PPP4R3B, ARPC5, CKAP2, EEF1A1, DECR2, HRK, B4GALT1, MAP1LC3B2, AP1G2, ILKAP, SLC25A1, MORC1, FBP1, ARPC5L, GLO1, PRPF19, ETF1, HAP1, SYCP2, HSPD1, MRPL32, PIGW, NOP53, POLE2,
LTB, BRD1, ISYNA1, TFAP2A, CA10, NKD2, TKTL2, SAMM50, BFSP2, TBX22, EVC, VPS26C, TALDO1, LGALS4, EEF1A2, TRIT1, SCD, MBOAT2, TKTL1, CRY2, RTP2, TKT, EXOC7, TSPO, SNX1,
NR1H3, CLYBL, H6PD, SLC11A1, TXNL4B, ALDH5A1, PRDX5, PXDNL, PXDN, CS, R3HCC1L, TAC3, HPGDS, ABI3, GPSM2, ZNF644, MED25, GYG1, PFKP, DGAT1, KLK15, UBL4A, MPST, DPP9, CRLF1,
MAPK6, ADH1A, BBX, ACSL1, GLUL, AASS, TUBA1C, VTI1B, PCNX4, URB1, NAAA, ARPC1A, PDHB, SLC35A2, CYP21A2, ATP8A2, DGAT2, SDR42E1, RCC1L, LOX, TUB, GABARAPL2, PHGDH, OPN1LW, ENO4,
MYC, MTERF1, PIGO, RBSN, HCN4, NOC2L, TUBA8, IDI2, HSPB6, TPI1, EBF1, PPA2, PSAT1, ATP8A1, MRO, OVCA2, EIF4A2, CCNL2, ATP4A, ATP12A, EDF1, ABCB4, TERF1, LDHD, MT1E,
ADRA1D, GPT2, MGAM2, EIF4A1, OSBP, GABARAPL1, GGH, KRTAP1-1, FBXO7, TAC4, SCAF1, MISP, ZNF691, NTSR1, ABCB1, PCDHB11, SRI, NIT1, ARL2, GPLD1, WHAMM, MCAT, TUBA3E, TUBAL3, ENPP1,
ASCL5, MTR, GLRX, CDKL4, EBF2, CALM2, ENO3, UBR4, MXRA8, NUDT14, JMY, TPD52L3, SLC13A4, PIP4K2A, TPT1, RTN4R, ACO1, ACE, ACLY, GPX3, DNAJC13, FRZB, RPIA, ARHGAP9, SENP7,
EIF5AL1, FAF2, CUL1, TUBA3D, UROD, TBX1, PFKM, VPS45, GSR, GZF1, MAP2K5, MAP4K2, INS, PXYLP1, ARPC1B, EXOC3, RPL18A, HGS, ADH5, KRT3, ADH7, TG, SLC35B2, EARS2, NOTCH2,
SENP6, MAF, WDR1, PGLYRP2, SUGT1, H2BC21, MAP2K2, ENO1, RAB3D, TRIM25, ACO2, TPR, UBASH3A, NFYA, DEGS1, SLC48A1, CALR, DLAT, KCNQ2, BTN3A3, INTS11, VPS26A, TUBA1B, HPD, ATL2,
SENP3, DOK7, PLEK2, POTEF, DNAJB7, NR2C2, SLC5A11, PLEK, SOAT1, ADH1B, GPX5, CTRB2, UBQLNL, HSP90B1, RNF115, FANCD2, CTRB1, DICER1, PEBP1, PRPS1L1, TRIM13, GPX2, RAB40A, HLA-DRB5, TRNAU1AP,
GSPT2, PPP3R1, HOOK2, TUBA4B, HSFX1, NEB, HSD17B12, VPS53, MYH14, VPS18, ARPC2, RPE, ISM2, WASHC2A, ARHGEF6, ENPP4, ABI1, LOXL1, PGAM4, DEK, BPNT1, GOLPH3, H4C7, SP3, AGO1,
GFY, CDKL3, TUBA4A, TUBA1A, FRRS1, CLPS, HSPA2, CSE1L, GLS2, GPX6, H4C15, GPX7, DEFB105B, CTDSPL, MMP8, NAPSA, WRAP73, PTBP1, ARSL, PNPT1, ALDH7A1, RPS16, GMPPA, MAP3K15, NRIP1,
SHISA7, UQCRFS1, SLC35B3, GAD1, EXOC6, SUCLG2, ZYX, CYP4A22, AGFG1, CKS2, CPOX, ATG101, NOL4, ACOX1, OXSM, PMEL, RAX2, MTA1, RPL14, VIPR1, RHAG, ZP4, SFMBT1, LARGE2, POU2F3,
ACOX3, SSR1, UQCRH, ADGRL1, SNRPA1, CHD7, SPCS2, GBA1, AURKAIP1, TM2D2, SMARCA2, GLYCTK, HSPA8, PSMD5, PSMD4, DDB1, AMN1, CITED1, PTGER1, TYRO3, SAR1B, NAA15, ENPP5, PLPPR3, CUL3,
HOMER1, BCO1, CCDC6, TXN2, UBQLN4, CHMP1B, MARS1, CDKL1, TYRP1, SKP1, ENO2, FARSB, SLC2A5, GYPC, PPIL1, PPP4R3C, BIK

Set: Amyloplast
A plastid whose main function is to synthesize and store starch. (Gene Ontology, GO_0009501)
Link: http://amigo.geneontology.org/amigo/term/GO:0009501
